Set: PMC6889380 F2
Species: Homo sapiens
Database: Enrichr library PFOCR Pathways 2023
Study: PMC6889380
Set type: genes read from a pathway figure of a published paper
Resource: https://pfocr.wikipathways.org/

Genes (10):
FECH, UROS, ABCB1, PPOX, ABCB1A, ALAD, ABCG2, ABCB6, CPOX, UROD
